regulation of siRNA-independent facultative heterochromatin formation
Candida parapsilosis CDC317, Gene Ontology annotations

Any process that modulates the frequency, rate or extent of siRNA-independent facultative heterochromatin assembly.

Identifier: GO:1902801
Synonyms: regulation of heterochromatin island assembly; regulation of heterochromatin island formation; regulation of siRNA-independent facultative heterochromatin assembly
Parent terms: is a regulation of heterochromatin formation
Regulates: regulates siRNA-independent facultative heterochromatin formation
Aspect: biological process
Evidence codes: IEA electronic annotation

Genes annotated directly (1):
- SSU72 (RNA polymerase II subunit A C-terminal domain phosphatase): acts upstream of or within, IEA
